Organism: Homo sapiens
Source: miEAA, NPInter mature

microRNAs (2):
- hsa-miR-532-3p
- hsa-miR-1298-5p

microRNA set: HOXC5
